Gene list: Notch signaling pathway
Species: Homo sapiens
Database: Harmonizome dataset PID Pathways
Description: A series of molecular signals initiated by the binding of an extracellular ligand to the receptor Notch on the surface of a target cell, and ending with regulation of a downstream cellular process, e.g. transcription. (Gene Ontology, GO_0007219)
Link: http://public.ndexbio.org/#/network/88f83518-6194-11e5-8ac5-06603eb7f303
Set type: pathway
Association: protein-pathway associations from curated pathways
Measurement: association by literature curation

Genes (59):
PSEN1, SKP2, JAG1, PSENEN, NUMB, APH1A, LNX1, JAG2, MIB1, ADAM10, NEURL1, ENO1, FBXW7, EP300, RBPJ, DLL4, GATA3, ITCH, RAB11A, APH1B, NOTCH4, KDM1A, SPEN, MARK2, NCOR1,
NOTCH3, CTBP1, FURIN, DTX1, DLK1, CDKN1A, CUL1, MFAP2, MYC, HDAC1, IL4, PTCRA, CNTN1, EPS15, CBL, MYCBP, NCOR2, ADAM12, DLL1, CCND1, SSPOP, MFAP5, MAML2, MAML1, DLL3,
RBBP8, NOTCH1, NOTCH2, SKP1, DNER, YY1, NCSTN, DNM1, CNTN6
